Organism: Homo sapiens
Source: CellMarker 2.0
Tissue: Undefined
Condition: Basal cell carcinoma

Marker genes (3):
- ACTA2 (actin alpha 2, smooth muscle): experiment (PMID 33868792)
- MYLK (myosin light chain kinase): experiment (PMID 31359002, 33868792)
- MCAM (melanoma cell adhesion molecule): experiment (PMID 31359002, 33868792)

Cell type: Myofibroblast, Undefined, Basal cell carcinoma
Cell Ontology: CL:0000186
Papers: Clonal replacement of tumor-specific T cells following PD-1 blockade. Nature medicine 2019 (PMID 31359002) | Investigating Mechanisms of Response or Resistance to Immune Checkpoint Inhibitors by Analyzing Cell-Cell Communications in Tumors Before and After Programmed Cell Death-1 (PD-1) Targeted Therapy: An Integrative Analysis Using Single-cell RNA and Bulk-RNA Sequencing Data. Oncoimmunology 2021 (PMID 33868792)
